microRNA set: tooth eruption (GO:0044691)
Species: Rattus norvegicus
Database: miEAA, GO Annotations indirect mature

microRNAs (2):
rno-miR-29b-3p, rno-miR-34a-3p
